GO term: cellular response to starvation
Species: Homo sapiens
Database: Gene Ontology annotations
Description: Any process that results in a change in state or activity of a cell (in terms of movement, secretion, enzyme production, gene expression, etc.) as a result of deprivation of nourishment.
Identifier: GO:0009267
Parent terms: is a cellular response to nutrient levels; is a cellular response to stress; is a response to starvation
Child terms with annotated genes: cellular response to nitrogen starvation (12); cellular response to phosphate starvation (1); cellular response to amino acid starvation (53); cellular response to zinc ion starvation (5); cellular response to glucose starvation (51); cellular response to potassium ion starvation (1); regulation of translational initiation in response to starvation (1); cellular response to calcium ion starvation (4)
Aspect: biological process
Evidence codes: IBA biological aspect of ancestor; IDA direct assay; IEA electronic annotation; IEP expression pattern; IMP mutant phenotype; ISS sequence or structural similarity; NAS non-traceable author statement; TAS traceable author statement

Genes annotated directly (55):
- WDR45B (WD repeat domain 45B): involved in, IDA PMID:28561066
- PDK4 (pyruvate dehydrogenase kinase 4): involved in, IDA PMID:14966024
- TSC1 (TSC complex subunit 1): involved in, IDA PMID:24529379
- SNAP47 (synaptosome associated protein 47): involved in, NAS PMID:38182888
- RIPOR1 (RHO family interacting cell polarization regulator 1): involved in, IMP PMID:27807006
- ELAPOR1 (endosome-lysosome associated apoptosis and autophagy regulator 1): involved in, IMP PMID:21072319
- RRAGA (Ras related GTP binding A): involved in, IBA; IEA
- SNAP29 (synaptosome associated protein 29): involved in, NAS PMID:25686604
- STK24 (serine/threonine kinase 24): involved in, IMP PMID:27807006; IEA
- SFRP1 (secreted frizzled related protein 1): involved in, IEP PMID:11932307; IEP PMID:9724099
- GAS2L1 (growth arrest specific 2 like 1): involved in, ISS PMID:12584248
- AKR1C3 (aldo-keto reductase family 1 member C3): involved in, IEP (occurs in adipose tissue) PMID:18641923
- WIPI1 (WD repeat domain, phosphoinositide interacting 1): involved in, IDA PMID:28561066
- HSPA8 (heat shock protein family A (Hsp70) member 8): involved in, TAS PMID:20176123
- GCGR (glucagon receptor): acts upstream of or within, ISS (occurs in liver)
- MAP1LC3B (microtubule associated protein 1 light chain 3 beta): involved in, IDA PMID:28223137; IDA PMID:30420355
- MAP1LC3C (microtubule associated protein 1 light chain 3 gamma): involved in, IDA PMID:28223137
- EHMT2 (euchromatic histone lysine methyltransferase 2): acts upstream of or within, IDA PMID:23918802
- LRRK2 (leucine rich repeat kinase 2): involved in, IMP PMID:24211199
- STX17 (syntaxin 17): involved in, NAS PMID:25686604; NAS PMID:38182888
- CARTPT (CART prepropeptide): involved in, IEA; ISS; IBA; ISS PMID:15680948
- JMY (junction mediating and regulatory protein, p53 cofactor): involved in, IMP PMID:30420355
- BMPR2 (bone morphogenetic protein receptor type 2): involved in, IEP PMID:15657086
- TFEB (transcription factor EB): involved in, IDA PMID:21617040
- CLEC16A (C-type lectin domain containing 16A): involved in, IMP PMID:28223137
- FADS1 (fatty acid desaturase 1): involved in, IDA PMID:10601301
- FOXO1 (forkhead box O1): involved in, IDA PMID:20543840; ISS PMID:22510882
- YME1L1 (YME1 like 1 ATPase): involved in, IDA PMID:31695197
- VAMP7 (vesicle associated membrane protein 7): involved in, NAS PMID:25686604; NAS PMID:38182888
- PCSK9 (proprotein convertase subtilisin/kexin type 9): involved in, IEA; ISS PMID:16407292
- SREBF1 (sterol regulatory element binding transcription factor 1): involved in, IEA; ISS PMID:16407292
- FNIP1 (folliculin interacting protein 1): involved in, ISS
- ALB (albumin): involved in, IDA PMID:16245148
- WIPI2 (WD repeat domain, phosphoinositide interacting 2): involved in, IDA PMID:28561066
- WRN (WRN RecQ like helicase): acts upstream of or within, IDA PMID:11420665
- MTOR (mechanistic target of rapamycin kinase): involved in, IDA PMID:22576015; IDA PMID:28223137
- PPARA (peroxisome proliferator activated receptor alpha): involved in, ISS (occurs in liver); IEA
- NUPR2 (nuclear protein 2, transcriptional regulator): involved in, IDA PMID:25899918
- CAV1 (caveolin 1): involved in, IEP PMID:15657086
- MFSD2A (MFSD2 lysolipid transporter A, lysophospholipid): acts upstream of or within, ISS
- FLCN (folliculin): involved in, IDA PMID:24095279; IDA PMID:31672913
- WDR45 (WD repeat domain 45): involved in, IDA PMID:28561066
- STX4 (syntaxin 4): involved in, NAS PMID:25686604
- MAP1LC3A (microtubule associated protein 1 light chain 3 alpha): involved in, IDA PMID:28223137
- PRKAA1 (protein kinase AMP-activated catalytic subunit alpha 1): involved in, IDA PMID:31492851
- ZFYVE1 (zinc finger FYVE-type containing 1): involved in, IDA PMID:25578879
- SEC22B (SEC22 homolog B, vesicle trafficking protein): involved in, NAS PMID:25686604
- ATG14 (autophagy related 14): involved in, IMP PMID:23878393; IBA
- TSC2 (TSC complex subunit 2): involved in, IDA PMID:24529379
- STK26 (serine/threonine kinase 26): involved in, IMP PMID:27807006; IEA
- TBC1D7 (TBC1 domain family member 7): involved in, IDA PMID:24529379
- LAMP2 (lysosome associated membrane protein 2): involved in, ISS; IBA; IEA
- SREBF2 (sterol regulatory element binding transcription factor 2): involved in, IMP PMID:25339898
- VAMP8 (vesicle associated membrane protein 8): involved in, NAS PMID:25686604; NAS PMID:38182888
- ATG7 (autophagy related 7): involved in, IDA PMID:20543840

Genes annotated directly: involved in, IEA (5):
AMBRA1, GBA1, KRT20, PPM1D, SRD5A1

Genes annotated directly: involved in, IBA (11):
- PAK1 (p21 (RAC1) activated kinase 1)
- PAK2 (p21 (RAC1) activated kinase 2)
- PAK3 (p21 (RAC1) activated kinase 3)
- PAK4 (p21 (RAC1) activated kinase 4)
- PAK5 (p21 (RAC1) activated kinase 5)
- PAK6 (p21 (RAC1) activated kinase 6)
- RPTOR (regulatory associated protein of MTOR complex 1)
- RRAGB (Ras related GTP binding B)
- RRAGC (Ras related GTP binding C)
- RRAGD (Ras related GTP binding D)
- VPS41 (VPS41 subunit of HOPS complex)

Genes annotated directly: involved in, ISS; IEA (4):
- INHBB (inhibin subunit beta B)
- KLF10 (KLF transcription factor 10)
- SIRT1 (sirtuin 1)
- TTC5 (tetratricopeptide repeat domain 5)

Complexes and other annotated entities (5):
- SNARE complex STX17-SNAP29-VAMP7: involved in, NAS PMID:25686604
- SNARE complex STX17-SNAP29-VAMP8: involved in, NAS PMID:25686604
- SNARE complex STX17-SNAP47-VAMP7: involved in, NAS PMID:38182888
- SNARE complex STX17-SNAP47-VAMP8: involved in, NAS PMID:38182888
- SNARE complex STX4-SNAP29-SEC22b: involved in, NAS PMID:25686604

Further genes annotated to more specific terms (99):
- EIF2S1 (eukaryotic translation initiation factor 2 subunit alpha)
- IMPACT (impact RWD domain protein)
- FOXO3 (forkhead box O3)
- YWHAG (tyrosine 3-monooxygenase/tryptophan 5-monooxygenase activation protein gamma)
- BHLHA15 (basic helix-loop-helix family member a15)
- MICU1 (mitochondrial calcium uptake 1)
- SP7 (Sp7 transcription factor)
- WDR59 (WD repeat domain 59)
- YWHAZ (tyrosine 3-monooxygenase/tryptophan 5-monooxygenase activation protein zeta)
- FOS (Fos proto-oncogene, AP-1 transcription factor subunit)
- MAPK3 (mitogen-activated protein kinase 3)
- MCU (mitochondrial calcium uniporter)
- EIF2AK2 (eukaryotic translation initiation factor 2 alpha kinase 2)
- TBL2 (transducin beta like 2)
- ATF3 (activating transcription factor 3)
- FAS (Fas cell surface death receptor)
- KICS2 (KICSTOR subunit 2)
- MTMR3 (myotubularin related protein 3)
- PRKAA2 (protein kinase AMP-activated catalytic subunit alpha 2)
- ATG5 (autophagy related 5)
- ZC3H12A (zinc finger CCCH-type containing 12A)
- CHKA (choline kinase alpha)
- SP1 (Sp1 transcription factor)
- SH3GLB1 (SH3 domain containing GRB2 like, endophilin B1)
- NFE2L2 (NFE2 like bZIP transcription factor 2)
- PICK1 (protein interacting with PRKCA 1)
- PRKCH (protein kinase C eta)
- SESN1 (sestrin 1)
- MAPK8 (mitogen-activated protein kinase 8)
- SAMTOR (S-adenosylmethionine sensor upstream of mTORC1)
- LARS1 (leucyl-tRNA synthetase 1)
- MIOS (meiosis regulator for oocyte development)
- SAR1A (secretion associated Ras related GTPase 1A)
- SMDT1 (single-pass membrane protein with aspartate rich tail 1)
- AXIN1 (axin 1)
- GABARAP (GABA type A receptor-associated protein)
- GABARAPL3 (GABA type A receptor associated protein like 3 (pseudogene))
- HSPA5 (heat shock protein family A (Hsp70) member 5)
- PRKAG3 (protein kinase AMP-activated non-catalytic subunit gamma 3)
- SZT2 (SZT2 subunit of KICSTOR complex)
- ATF2 (activating transcription factor 2)
- KAT5 (lysine acetyltransferase 5)
- MAP3K5 (mitogen-activated protein kinase kinase kinase 5)
- BGLAP (bone gamma-carboxyglutamate protein)
- MAPK1 (mitogen-activated protein kinase 1)
- GPR155 (G protein-coupled receptor 155)
- IFI16 (interferon gamma inducible protein 16)
- KPTN (kaptin, actin binding protein)
- SLC7A5 (solute carrier family 7 member 5)
- SESN2 (sestrin 2)
- RRP8 (ribosomal RNA processing 8)
- ITFG2 (integrin alpha FG-GAP repeat containing 2)
- ATXN3 (ataxin 3)
- BECN1 (beclin 1)
- PRKAG1 (protein kinase AMP-activated non-catalytic subunit gamma 1)
- MYBBP1A (MYB binding protein 1a)
- TRIM32 (tripartite motif containing 32)
- CASTOR1 (cytosolic arginine sensor for mTORC1 subunit 1)
- TULP3 (TUB like protein 3)
- TNFRSF11A (TNF receptor superfamily member 11a)
- HRK (harakiri, BCL2 interacting protein)
- DEPDC5 (DEP domain containing 5, GATOR1 subcomplex subunit)
- SEH1L (SEH1 like nucleoporin)
- GABARAPL2 (GABA type A receptor associated protein like 2)
- ATF4 (activating transcription factor 4)
- UCP2 (uncoupling protein 2)
- PSENEN (presenilin enhancer, gamma-secretase subunit)
- UPP1 (uridine phosphorylase 1)
- SUV39H1 (SUV39H1 histone lysine methyltransferase)
- NUAK2 (NUAK family kinase 2)
- PRKD1 (protein kinase D1)
- NPRL2 (NPR2 like, GATOR1 complex subunit)
- HNRNPA1 (heterogeneous nuclear ribonucleoprotein A1)
- MAP1LC3B2 (microtubule associated protein 1 light chain 3 beta 2)
- XBP1 (X-box binding protein 1)
- CDKN1A (cyclin dependent kinase inhibitor 1A)
- EIF2AK3 (eukaryotic translation initiation factor 2 alpha kinase 3)
- ASNS (asparagine synthetase (glutamine-hydrolyzing))
- RNF152 (ring finger protein 152)
- CPEB4 (cytoplasmic polyadenylation element binding protein 4)
- WDR24 (WD repeat domain 24)
- SESN3 (sestrin 3)
- EIF2AK4 (eukaryotic translation initiation factor 2 alpha kinase 4)
- NPRL3 (NPR3 like, GATOR1 complex subunit)
- PLIN2 (perilipin 2)
- PMAIP1 (phorbol-12-myristate-13-acetate-induced protein 1)
- PLIN3 (perilipin 3)
- GABARAPL1 (GABA type A receptor associated protein like 1)
- PIK3C3 (phosphatidylinositol 3-kinase catalytic subunit type 3)
- TP53 (tumor protein p53)
- RNF167 (ring finger protein 167)
- PRKAG2 (protein kinase AMP-activated non-catalytic subunit gamma 2)
- PIK3R4 (phosphoinositide-3-kinase regulatory subunit 4)
- SLC38A2 (solute carrier family 38 member 2)
- STK11 (serine/threonine kinase 11)
- SAR1B (secretion associated Ras related GTPase 1B)
- BECN2 (beclin 2)
- SLC34A1 (solute carrier family 34 member 1)
- GCN1 (GCN1 activator of EIF2AK4)
